PMC6115979 F3
Homo sapiens, Enrichr library PFOCR Pathways 2023

Study: PMC6115979
Set type: genes read from a pathway figure of a published paper
Resource: https://pfocr.wikipathways.org/

Genes (10):
- SMAD4 (SMAD family member 4)
- TRPM7 (transient receptor potential cation channel subfamily M member 7)
- SMAD2 (SMAD family member 2)
- TGFBR1 (transforming growth factor beta receptor 1)
- RORC (RAR related orphan receptor C)
- ITGAE (integrin subunit alpha E)
- TF (transferrin)
- STAT3 (signal transducer and activator of transcription 3)
- IL6R (interleukin 6 receptor)
- TRF
